CPNE1 (Homo sapiens): relations recorded in MSigDB transcription factor motif sets

CPNE1 has its expression controlled by ATF1; ATF3; CBFA2T2; CBFA2T3; CDC5L; CEBPG; CREB1; ESR1; ESRRA; FOXA1; FOXA2; FOXC1; FOXD3; FOXF2; FOXI1; FOXJ1; FOXJ2; FOXO4; FOXQ1; GATA1; HNF1A; ITGAL; JUN; KLF12; LEF1.
CPNE1 has its expression controlled by LMO2; MAF; MECOM; MYB; MYOD1; NF1; NKX2-1; NR3C1; NR6A1; NRF1; ONECUT1; PAX4; PBX1; PITX2; POU1F1; POU2F1; POU3F2; RREB1; RUNX1; RXRB; SMAD1; SOX5; SOX9; SP1; SPZ1.
CPNE1 has its expression controlled by SRY; STAT5A; STAT5B; TAL1; TBP; TCF3; TCF4; TEAD1; TFCP2; TP53; YY1; ZBTB14; ZEB1; ZIC1; ZIC2; ZIC3.